microRNA set: GO0060041 retina development in camera type eye
Species: Homo sapiens
Database: miEAA, miRWalk GO mature

microRNAs (71):
hsa-miR-124-3p hsa-let-7a-5p hsa-miR-454-3p hsa-miR-106b-3p hsa-miR-30a-5p hsa-miR-192-5p hsa-miR-615-3p hsa-miR-125a-5p hsa-miR-145-5p hsa-miR-340-5p hsa-miR-122-5p hsa-miR-210-3p hsa-miR-365a-3p hsa-miR-93-5p hsa-miR-215-5p hsa-miR-149-5p hsa-miR-196a-5p hsa-miR-23a-3p hsa-miR-221-3p hsa-miR-103a-3p hsa-miR-128-3p hsa-miR-1260b hsa-miR-26b-5p hsa-miR-101-3p hsa-miR-155-5p
hsa-miR-484 hsa-miR-320a-3p hsa-miR-16-5p hsa-miR-135a-5p hsa-miR-92b-3p hsa-miR-376a-5p hsa-miR-26a-5p hsa-miR-346 hsa-miR-195-5p hsa-miR-199a-5p hsa-miR-505-3p hsa-miR-106a-5p hsa-miR-330-5p hsa-miR-196b-5p hsa-miR-744-5p hsa-miR-135b-5p hsa-miR-17-5p hsa-miR-504-5p hsa-miR-125b-5p hsa-miR-148a-3p hsa-miR-214-3p hsa-miR-21-5p hsa-miR-32-5p hsa-miR-1-3p hsa-miR-589-3p
hsa-miR-877-3p hsa-miR-375-3p hsa-miR-148b-3p hsa-miR-27a-3p hsa-miR-197-3p hsa-miR-661 hsa-miR-99a-5p hsa-miR-590-3p hsa-miR-186-5p hsa-miR-92a-3p hsa-miR-335-5p hsa-miR-223-3p hsa-miR-940 hsa-miR-181c-5p hsa-miR-106b-5p hsa-miR-296-5p hsa-let-7e-5p hsa-miR-22-3p hsa-miR-193b-3p hsa-let-7b-5p hsa-miR-98-5p
